bicellular tight junction assembly (GO:0070830)
Mus musculus, miEAA, GO Annotations indirect mature

microRNAs (58):
mmu-miR-149-5p mmu-miR-26a-5p mmu-miR-125b-1-3p mmu-miR-129-1-3p mmu-miR-574-3p mmu-miR-34b-3p mmu-miR-5127 mmu-miR-362-5p mmu-miR-295-3p mmu-miR-3470a mmu-miR-154-5p mmu-miR-1971 mmu-miR-5135 mmu-miR-302a-3p mmu-miR-15a-5p mmu-miR-140-5p mmu-miR-302d-3p mmu-miR-190a-5p mmu-miR-3064-5p mmu-miR-1896 mmu-miR-344d-3p mmu-miR-155-5p mmu-miR-294-3p mmu-miR-9-5p mmu-miR-150-5p
mmu-miR-302b-3p mmu-miR-10a-5p mmu-miR-344e-3p mmu-miR-680 mmu-miR-1a-3p mmu-miR-124-5p mmu-miR-139-5p mmu-miR-410-3p mmu-miR-291a-3p mmu-miR-374b-5p mmu-miR-129-2-3p mmu-miR-339-5p mmu-miR-124-3p mmu-miR-3085-3p mmu-miR-142a-5p mmu-miR-541-5p mmu-miR-369-3p mmu-miR-133a-3p mmu-miR-223-3p mmu-miR-290a-5p mmu-miR-105 mmu-miR-694 mmu-miR-297a-5p mmu-miR-5101 mmu-miR-3110-5p
mmu-miR-292a-5p mmu-miR-340-5p mmu-miR-5125 mmu-miR-10b-5p mmu-miR-706 mmu-miR-1981-5p mmu-miR-324-3p mmu-let-7b-5p
